Organism: Homo sapiens
Source: Probes & Drugs

Targets (7):
- GRIN1 (glutamate ionotropic receptor NMDA type subunit 1): biochemical pActivity 7.01
- GRIN2A (glutamate ionotropic receptor NMDA type subunit 2A): biochemical pActivity 7.01
- GRIN2B (glutamate ionotropic receptor NMDA type subunit 2B): biochemical pActivity 7.01
- GRIN2C (glutamate ionotropic receptor NMDA type subunit 2C): biochemical pActivity 7.01
- GRIN2D (glutamate ionotropic receptor NMDA type subunit 2D): biochemical pActivity 7.01
- GRIN3A (glutamate ionotropic receptor NMDA type subunit 3A): biochemical pActivity 7.01
- GRIN3B (glutamate ionotropic receptor NMDA type subunit 3B): biochemical pActivity 7.01

Compound: PPPA
